Organism: Homo sapiens
Source: miEAA, miRPathDB Reactome mature

microRNAs (3):
- hsa-miR-92a-3p
- hsa-miR-615-3p
- hsa-miR-376a-5p

microRNA set: Gap junction degradation
